# exon-exon junction subcomplex mago-y14

Organism: Macaca mulatta
Source: Gene Ontology annotations
Aspect: cellular component
Evidence codes: IBA biological aspect of ancestor; IEA electronic annotation

Component of the core exon-exon-junction complex (EJC). Fairly conserved in eukaryotes; in Drosophila, consists of the Mago and Y14 (tsunagi) gene products. Important for coupling nuclear and cytoplasmic events in gene expression. Inhibits the ATPase activity of eIF4AIII (Q9VHS8) to ensure a stable association of the EJC core with the mRNA.

Genes annotated directly (3):
- MAGOH (mago homolog, exon junction complex subunit): part of, IEA; IBA
- MAGOHB (mago homolog B, exon junction complex subunit): part of, IEA; IBA
- RBM8A (RNA binding motif protein 8A): part of, IEA

Identifier: GO:1990501
Synonyms: exon junction subcomplex MAGOH-Y14; MGN-RBM8A complex
Parent terms: is a exon-exon junction complex; is a ATPase inhibitor complex
